Organism: Homo sapiens
Source: Enrichr library Enrichr Users Contributed Lists 2020
Set type: gene lists contributed by users
Resource: https://maayanlab.cloud/Enrichr

Genes (192):
AARD, ABCB1, ABCG2, ACKR3, ACVR1C, ACVRL1, ADCY5, ADD3, ADRA2A, ADRA2C, ADRB2, AGER, AGT, AKT1, ALB, ANGPT1, ANKRD10, ANKS1A, ANXA1, ARHGEF1, ASS1, ATF6B, ATG5, ATM, ATP6AP2,
BANK1, BAX, BCL2, BCL2L1, BID, BIRC2, BIRC3, BLK, BTG3, CASP3, CASP9, CAT, CCL18, CCL3, CCL3L1, CCL3L3, CCNB2, CCND2, CD247, CDA, CDCA7, CDH7, CENPA, CENPB, CHI3L1,
CHRNA1, COL18A1, COL1A1, COL1A2, COL3A1, COL6A1, CSF3, CXCR4, CYP19A1, DBF4, DCN, EDN1, EDNRA, EGFR, EGR1, EXOSC10, EXOSC9, F3, FAM167A, FAS, FBL, FECH, FOSL2, G0S2, GADD45A,
GALNT3, GAS2, GIT2, GRB10, GSTP1, HACL2, HLA-DQB1, HLA-DQB2, HLA-DRA, HLA-DRB1, HLA-DRB3, HLA-DRB4, HLA-DRB5, HMGA2, HMGN2, HMOX1, HNRNPA2B1, HSPA2, HSPA5, IFNG, IKZF3, IL10, IL13, IL1B, IL1RN,
IL4, IL5, IL6, INSIG1, IRF5, ISG15, ITGAM, JAZF1, JUN, KIAA0319L, KLF4, KLK1, LAMC2, LEPR, LMNA, MAP2K7, MGMT, MMP1, MPO, MUC1, MUC21, NCAPG, NOS2, NOTCH4, NPR1,
NRP1, NUPR1, PCNA, PDGFB, PDGFD, PHRF1, PIK3CG, PMAIP1, PPCDC, PRRT1, PSORS1C2, PTGS2, PTP4A1, PTPN22, PXK, QSOX1, REN, RHOB, RPP25, RPP38, RRP9, S100A4, SAMD9L, SERPINB2, SFTPD,
SIK1, SIRT1, SMAD2, SMAD3, SNAPC1, SNHG15, SNRNP70, SNRPA1, SOD2, SOX5, SPARC, SPHK1, SRGN, SRI, SRXN1, STAT3, STAT4, TFPI2, TGFB1, TGFBR1, THBS1, THG1L, TIMP1, TNF, TNFAIP3,
TNFSF4, TNIP1, TNPO3, TNXA, TNXB, TOP1, TP53, TRIM2, TSSK1A, TSSK1B, UBTF, VEGFA, XBP1, XYLT1, ZBTB18, ZBTB20, ZC3H10

Gene set: SSc Disease Genes
